# net-like mitochondrial morphology

Organism: Schizosaccharomyces pombe
Source: PomBase single-locus phenotype annotations

A physical cellular phenotype observed in the vegetative growth phase of the life cycle in which mitochondria form branched structures.

Genes whose perturbation gives this phenotype (3):
- atg44 (mitofissin Atg44): atg44delta (deletion, microscopy) PMID:37540145
- dnm1 (dynamin-related GTPase Dnm1): dnm1delta (deletion, microscopy) PMID:35658118; dnm1delta (deletion, microscopy) PMID:37540145; dnm1delta (deletion, microscopy) PMID:15710398; 1 more
- vps1 (dynamin family protein Vps1): vps1delta (deletion, microscopy) PMID:18088324

Identifier: FYPO:0003807
Synonyms: branched mitochondria; branched mitochondria during vegetative growth; branched mitochondrion
Parent terms: is a abnormal mitochondrial morphology
